PMC3255547-supp 007401 DMM007401TableS6.xls-EWS-FLI1 signatures-Unnamed 3 FLI1
Homo sapiens, Enrichr library Rummagene transcription factors

Study: PMC3255547
Set type: gene sets mined from supplementary tables of open-access papers
Resource: https://rummagene.com/

Genes (482):
ABCA12, ABCB6, ACAP3, ACKR3, ADD3, AHNAK, AKR1A1, AKR7A2, AKR7A3, AKR7L, ALCAM, ALDH1A2, ALPL, ANGPTL4, ANGPTL7, ANKRD9, ANXA2, ANXA2P2, ANXA4, AOC3, APOA4, ARFIP2, ARL4C, ARPC5, ARRDC3,
ASCL1, ATF3, ATF4, ATF7IP, ATP2B1, B3GNT7, BARHL2, BAZ2A, BCL2L13, BCL6, BHLHE41, BIRC2, BMI1, BMP2, BMP3, BMPR1A, BMPR1B, BRD2, BTN2A1, BTN2A2, BTN2A3P, C7, CAV1, CAV2, CAVIN2,
CCND1, CCND2, CD2AP, CD99L2, CDC27, CDC42EP4, CDCA8, CDH2, CDKN1C, CDO1, CEACAM1, CEACAM5, CEACAM6, CEACAM7, CEBPD, CERCAM, CERS2, CERS5, CES2, CH25H, CHD4, CHMP4C, CHRD, CLDN3, CLDN5,
CLDN9, CLIC1, CMAS, CNDP2, COG5, COL18A1, COL2A1, COL4A5, COL9A3, COMMD3-BMI1, COPB2, COPZ2, CPEB4, CREB3L3, CTAGE1, CTAGE15, CTAGE4, CTAGE6, CTAGE8, CTAGE9, CTSL, CTSV, CUX2, CXADR, CXCL12,
CXCR4, CYP26A1, CYP26B1, CYP2C18, CYP2C19, CYP2C9, CYP51A1, DACH1, DAG1, DDX20, DECR1, DENND2A, DHRS3, DIXDC1, DKK1, DLL1, DLX1, DLX3, DLX4, DLX5, DMBX1, DMRT2, DNAJC3, DNM1, DTNB,
DUSP2, EBF2, EFNB2, EIF1B, EIF4A1, ELAVL3, ELF1, ELF3, ELL2, ELOVL6, EMP2, EMX2, EN2, EPAS1, EPHA2, EPHA4, EPHB4, ESRP1, ETNPPL, ETV4, ETV5, EYA1, FABP2, FAM204A, FASN,
FBP1, FBXO3, FEZF2, FGB, FGF18, FGF3, FGF8, FGFR4, FGFRL1, FIGNL2, FLAD1, FMO5, FN1, FOXA1, FOXB1, FOXC2, FOXD3, FOXI1, FOXP2, FPGS, FRG1, FRZB, FST, FUNDC2, FZD10,
FZD7, FZD8, FZD9, GADD45G, GALNT6, GAMT, GAS2L1, GATA3, GATD3, GGCT, GINS2, GJB6, GLI2, GLIPR2, GPC4, GPD1, GSC, GULP1, HADH, HAND2, HAS2, HES1, HES5, HESX1, HEY1,
HEYL, HHIP, HK1, HNF1B, HOXA3, HOXA9, HOXB1, HOXB3, HOXB5, HOXB6, HOXB8, HOXB9, HOXC6, HOXC8, HOXC9, HOXD10, HOXD4, HSD3B1, HSD3B2, IER5L, IFI44, IGF2BP1, IGFBP5, IL16, INA,
INHBA, INKA1, INPP5B, IP6K2, IRAK1BP1, IRF1, IRF2BP2, IRX1, IRX5, ISL1, ISL2, ITGB5, ITM2C, IVNS1ABP, JUN, KCNB1, KCNC3, KCNJ5, KLF2, KLF4, KRAS, LEFTY2, LFNG, LGALS9, LGALS9B,
LGALS9C, LHX1, LHX5, LITAF, LMNB2, LMO3, LMO4, LPCAT4, LRWD1, MAFB, MAPK3, MAPK8, MBP, MCAT, MDK, MEF2D, MEIS1, MEIS2, MEIS3, MEIS3P1, MEIS3P2, MIA2, MIDN, MLLT3, MSX1,
MSX2, MYCL, MYCLP1, MYF5, MYL10, MYOC, MYT1, NDRG1, NDUFAF6, NECTIN3, NEU3, NFKBIA, NGF, NISCH, NKX2-1, NKX2-2, NKX2-3, NKX2-8, NME1, NOG, NOVA1, NPM1, NR0B2, NR2F1, NR2F6,
NRARP, NRIP1, NRP1, NUAK2, OAT, OCM, OCM2, OLIG2, OLIG3, OPTN, OTX1, OTX2, PAK1, PANK3, PAX2, PAX6, PCDHGC5, PCMT1, PDE4D, PDGFA, PFKFB1, PGAM1, PGAM4, PHC3, PHLDA2,
PHPT1, PIK3R3, PIM1, PIP5K1B, PITX2, PKP1, PKP3, PLA2G12A, PLCG1, PLCG2, PLEKHF1, PLXDC2, PMM2, POLR1A, PPDPF, PPM1H, PPP2R1B, PRDX1, PSG1, PSG3, PSG4, PSG6, PSG7, PSG8, PSG9,
PTGIS, PTGS1, PTGS2, PTH2R, PTPRF, PTPRO, PUS3, PYGB, RABL6, RARA, RARB, RASAL2, RASGEF1B, RASGRP1, RASSF8, RAX, RBBP6, RBBP8, RBFOX1, RBP4, RCN3, REEP5, REM1, RHBDL3, RHOV,
RIOK3, RIPK2, ROBO3, RSRP1, RTN1, S1PR1, SAA1, SAA2, SALL3, SALL4, SCEL, SDF4, SDR16C5, SERPINA1, SERPINH1, SFRP1, SH3GL2, SHD, SHH, SHISA2, SIX3, SIX4, SIX6, SKI, SLC16A9,
SLC22A5, SLC27A6, SLC32A1, SLC37A4, SLC7A7, SNAI2, SNRPA, SNX16, SOCS3, SOX1, SOX11, SOX2, SOX3, SOX4, SOX9, SP8, SPARC, SPRY4, STAT3, STK39, STMN4, STRA6, SULF1, SULT2B1, SYNGR2,
TAAR9, TAF1, TAF1L, TBX3, TBX6, TCF12, TCF15, TEAD4, TEF, TESK1, TEX261, TFAP2A, TFAP2C, TGFBI, TGIF1, TGM1, TIPARP, TIPE3, TK1, TLX2, TMEM131, TMEM263, TMEM38A, TMEM54, TMSB4X,
TOP1, TP63, TPBG, TRIM55, TRIM71, TWIST1, UAP1, UBC, UBR3, UCK1, UFM1, UNC119, USP16, VAPB, WIF1, WLS, WNK1, WNT11, ZBTB16, ZDHHC15, ZFP36, ZFP36L1, ZHX3, ZIC1, ZIC2,
ZIC3, ZIC5, ZNF335, ZNF503, ZNF703, ZNHIT1, ZP3
